# 3',5'-cyclic-AMP phosphodiesterase activity (GO:0004115)

Organism: Homo sapiens
Source: miEAA, GO Annotations indirect mature

microRNAs (345):
hsa-let-7d-3p, hsa-miR-1-5p, hsa-miR-103a-2-5p, hsa-miR-103a-3p, hsa-miR-106a-3p, hsa-miR-106a-5p, hsa-miR-106b-5p, hsa-miR-1180-5p, hsa-miR-1203, hsa-miR-1207-5p, hsa-miR-1224-3p, hsa-miR-1224-5p, hsa-miR-1233-5p, hsa-miR-1237-3p, hsa-miR-124-3p, hsa-miR-1247-3p, hsa-miR-1248, hsa-miR-1249-5p, hsa-miR-125a-3p, hsa-miR-1265, hsa-miR-1266-5p, hsa-miR-1267, hsa-miR-1273h-5p, hsa-miR-128-3p, hsa-miR-129-5p,
hsa-miR-1292-3p, hsa-miR-1295b-3p, hsa-miR-1297, hsa-miR-1304-3p, hsa-miR-1304-5p, hsa-miR-1305, hsa-miR-1306-5p, hsa-miR-130b-3p, hsa-miR-130b-5p, hsa-miR-1324, hsa-miR-139-5p, hsa-miR-142-5p, hsa-miR-1470, hsa-miR-149-3p, hsa-miR-149-5p, hsa-miR-155-5p, hsa-miR-15a-5p, hsa-miR-15b-5p, hsa-miR-16-5p, hsa-miR-17-5p, hsa-miR-183-5p, hsa-miR-185-5p, hsa-miR-18a-3p, hsa-miR-18a-5p, hsa-miR-18b-5p,
hsa-miR-1908-5p, hsa-miR-1911-3p, hsa-miR-192-3p, hsa-miR-192-5p, hsa-miR-195-5p, hsa-miR-1976, hsa-miR-199a-5p, hsa-miR-19a-3p, hsa-miR-19b-3p, hsa-miR-203a-3p, hsa-miR-20a-5p, hsa-miR-20b-5p, hsa-miR-210-5p, hsa-miR-211-5p, hsa-miR-2115-3p, hsa-miR-2116-5p, hsa-miR-2117, hsa-miR-216a-3p, hsa-miR-22-5p, hsa-miR-221-5p, hsa-miR-24-3p, hsa-miR-26a-5p, hsa-miR-26b-5p, hsa-miR-302a-3p, hsa-miR-302b-3p,
hsa-miR-302c-3p, hsa-miR-302d-3p, hsa-miR-302e, hsa-miR-302f, hsa-miR-3064-5p, hsa-miR-30b-3p, hsa-miR-31-3p, hsa-miR-3116, hsa-miR-3119, hsa-miR-3120-3p, hsa-miR-3120-5p, hsa-miR-3128, hsa-miR-3136-5p, hsa-miR-3140-5p, hsa-miR-3147, hsa-miR-3148, hsa-miR-3149, hsa-miR-3171, hsa-miR-3182, hsa-miR-3191-5p, hsa-miR-326, hsa-miR-330-5p, hsa-miR-335-3p, hsa-miR-335-5p, hsa-miR-33a-5p,
hsa-miR-340-5p, hsa-miR-345-3p, hsa-miR-34a-3p, hsa-miR-361-5p, hsa-miR-3611, hsa-miR-3613-3p, hsa-miR-3614-3p, hsa-miR-3619-3p, hsa-miR-3620-3p, hsa-miR-3622b-5p, hsa-miR-3646, hsa-miR-3664-3p, hsa-miR-367-5p, hsa-miR-3671, hsa-miR-3672, hsa-miR-3680-3p, hsa-miR-3681-3p, hsa-miR-3689a-3p, hsa-miR-3689b-3p, hsa-miR-3689c, hsa-miR-372-3p, hsa-miR-373-3p, hsa-miR-374a-5p, hsa-miR-377-3p, hsa-miR-383-3p,
hsa-miR-3915, hsa-miR-3928-3p, hsa-miR-3934-5p, hsa-miR-409-3p, hsa-miR-424-3p, hsa-miR-424-5p, hsa-miR-4258, hsa-miR-4266, hsa-miR-4273, hsa-miR-4279, hsa-miR-4282, hsa-miR-4284, hsa-miR-4306, hsa-miR-4313, hsa-miR-4320, hsa-miR-4325, hsa-miR-4328, hsa-miR-4422, hsa-miR-4425, hsa-miR-4426, hsa-miR-4433a-3p, hsa-miR-4433a-5p, hsa-miR-4439, hsa-miR-4452, hsa-miR-4457,
hsa-miR-4465, hsa-miR-4502, hsa-miR-450a-1-3p, hsa-miR-4510, hsa-miR-4513, hsa-miR-4518, hsa-miR-4640-5p, hsa-miR-4644, hsa-miR-4647, hsa-miR-4649-5p, hsa-miR-4652-3p, hsa-miR-4662b, hsa-miR-4666b, hsa-miR-4668-5p, hsa-miR-4677-5p, hsa-miR-4680-3p, hsa-miR-4682, hsa-miR-4684-3p, hsa-miR-4689, hsa-miR-4690-3p, hsa-miR-4706, hsa-miR-4715-3p, hsa-miR-4717-3p, hsa-miR-4720-5p, hsa-miR-4722-3p,
hsa-miR-4726-5p, hsa-miR-4728-5p, hsa-miR-4731-5p, hsa-miR-4735-3p, hsa-miR-4735-5p, hsa-miR-4736, hsa-miR-4743-3p, hsa-miR-4747-5p, hsa-miR-4749-5p, hsa-miR-4750-3p, hsa-miR-4753-3p, hsa-miR-4760-3p, hsa-miR-4763-3p, hsa-miR-4767, hsa-miR-4768-3p, hsa-miR-4772-3p, hsa-miR-4775, hsa-miR-4776-3p, hsa-miR-4779, hsa-miR-4783-5p, hsa-miR-4786-5p, hsa-miR-4793-5p, hsa-miR-4794, hsa-miR-4799-3p, hsa-miR-497-5p,
hsa-miR-498-5p, hsa-miR-5011-3p, hsa-miR-504-5p, hsa-miR-5088-3p, hsa-miR-5089-5p, hsa-miR-512-3p, hsa-miR-513c-5p, hsa-miR-514b-5p, hsa-miR-5186, hsa-miR-518c-5p, hsa-miR-5196-5p, hsa-miR-519d-3p, hsa-miR-520a-3p, hsa-miR-520b-3p, hsa-miR-520c-3p, hsa-miR-520d-3p, hsa-miR-520e-3p, hsa-miR-520g-3p, hsa-miR-520h, hsa-miR-526b-3p, hsa-miR-542-5p, hsa-miR-548ac, hsa-miR-548ao-5p, hsa-miR-548ax, hsa-miR-548bb-3p,
hsa-miR-548d-3p, hsa-miR-548h-3p, hsa-miR-548z, hsa-miR-551a, hsa-miR-551b-3p, hsa-miR-5582-3p, hsa-miR-5585-5p, hsa-miR-5588-5p, hsa-miR-5589-5p, hsa-miR-5590-3p, hsa-miR-562, hsa-miR-5683, hsa-miR-5685, hsa-miR-5692a, hsa-miR-5697, hsa-miR-5701, hsa-miR-590-3p, hsa-miR-593-3p, hsa-miR-607, hsa-miR-6076, hsa-miR-6080, hsa-miR-6089, hsa-miR-6127, hsa-miR-6129, hsa-miR-6130,
hsa-miR-6133, hsa-miR-619-5p, hsa-miR-638, hsa-miR-640, hsa-miR-642a-3p, hsa-miR-642b-3p, hsa-miR-645, hsa-miR-6502-3p, hsa-miR-6504-5p, hsa-miR-6506-5p, hsa-miR-6508-3p, hsa-miR-652-5p, hsa-miR-660-3p, hsa-miR-661, hsa-miR-663a, hsa-miR-664a-5p, hsa-miR-6715a-3p, hsa-miR-6715b-3p, hsa-miR-6717-5p, hsa-miR-6721-5p, hsa-miR-6727-3p, hsa-miR-6729-5p, hsa-miR-6731-5p, hsa-miR-6739-3p, hsa-miR-6747-3p,
hsa-miR-6758-5p, hsa-miR-6760-5p, hsa-miR-6764-3p, hsa-miR-6778-5p, hsa-miR-6779-5p, hsa-miR-6780a-5p, hsa-miR-6783-5p, hsa-miR-6785-5p, hsa-miR-6787-5p, hsa-miR-6793-3p, hsa-miR-6797-3p, hsa-miR-6797-5p, hsa-miR-6799-5p, hsa-miR-6804-3p, hsa-miR-6805-5p, hsa-miR-6807-5p, hsa-miR-6808-5p, hsa-miR-6814-5p, hsa-miR-6817-3p, hsa-miR-6818-3p, hsa-miR-6819-3p, hsa-miR-6824-3p, hsa-miR-6825-5p, hsa-miR-6835-3p, hsa-miR-6838-5p,
hsa-miR-6844, hsa-miR-6846-3p, hsa-miR-6846-5p, hsa-miR-6848-5p, hsa-miR-6855-3p, hsa-miR-6856-5p, hsa-miR-6857-3p, hsa-miR-6858-5p, hsa-miR-6864-3p, hsa-miR-6869-5p, hsa-miR-6871-5p, hsa-miR-6872-3p, hsa-miR-6873-3p, hsa-miR-6877-3p, hsa-miR-6883-5p, hsa-miR-6887-3p, hsa-miR-6888-3p, hsa-miR-6888-5p, hsa-miR-6890-3p, hsa-miR-6893-5p, hsa-miR-6895-3p, hsa-miR-7-5p, hsa-miR-7106-5p, hsa-miR-7110-3p, hsa-miR-7114-3p,
hsa-miR-7150, hsa-miR-7156-5p, hsa-miR-7158-3p, hsa-miR-744-5p, hsa-miR-764, hsa-miR-765, hsa-miR-766-5p, hsa-miR-769-5p, hsa-miR-7843-3p, hsa-miR-7849-3p, hsa-miR-7977, hsa-miR-8055, hsa-miR-8066, hsa-miR-8073, hsa-miR-8085, hsa-miR-8485, hsa-miR-874-5p, hsa-miR-93-5p, hsa-miR-940, hsa-miR-942-5p
